Organism: Arabidopsis thaliana
Source: Gene Ontology annotations
Aspect: molecular function
Evidence codes: IBA biological aspect of ancestor; IEA electronic annotation; ISS sequence or structural similarity

Genes annotated directly (2):
- VPS34 (vacuolar protein sorting 34): enables, IEA; ISS; IBA
- TOR (target of rapamycin): enables, ISS PMID:11983923

GO term: 1-phosphatidylinositol-3-kinase activity
Catalysis of the reaction: a 1-phosphatidyl-1D-myo-inositol + ATP = a 1-phosphatidyl-1D-myo-inositol 3-phosphate + ADP + H+.
Identifier: GO:0016303
Synonyms: 1-phosphatidylinositol 3-kinase activity; PI3-kinase activity; PI3K; PtdIns-3-kinase activity
Parent terms: is a phosphatidylinositol kinase activity
